Organism: Homo sapiens
Source: Enrichr library Rummagene transcription factors
Set type: gene sets mined from supplementary tables of open-access papers
Resource: https://rummagene.com/

Genes (975):
TBR1, DOK5, CHST8, DST, PAK2, COX14, CHGA, FAM131A, UQCRFS1, PIK3R1, COX7A2P2, KCNIP4, HMOX2, RUFY3, NRXN1, SEZ6L2, ARHGEF10L, MAFB, ATP6V0B, TSPAN7, AKIP1, RBFOX2, IER2, CALY, LARP1,
RPUSD3, CUTA, SHISA4, TCEAL7, VAT1, VSTM2B, MKRN4P, CSNK1E, OPTN, SYBU, MT-ND5, CAMK4, CCDC82, ATP5PF, PGAP4, RUNDC3B, FAM177A1, ELAVL3, OAZ1, CLIC1, IP6K2, INA, SCN9A, CACYBP, ZFYVE9,
DNAJC7, ACTL6B, DCLK1, BRINP2, VBP1, SERPINI1, PCLO, CCDC50, GNAL, PCDH9, ATP6V0E2, MOSMO, PPP1R9A, KLF6, PCMT1, EGR1, AASDHPPT, BEX3, REEP2, YWHAB, F12, JAKMIP2, RASAL2, LYSMD2, SDC2,
MLLT11, ANKRD46, PPM1K, ZNF704, OCIAD1, RGL2, CCDC186, PODXL2, RTN2, GLRX, ABHD14A, ELOB, CLTB, SPTAN1, UBC, TIPRL, TSTD1, B4GAT1, APLP1, MAD2L2, NOPCHAP1, STARD3NL, KIF21A, PSMD12, MAL2,
NBDY, STXBP1, RHOB, ATE1, CDC42, NDUFS6, PIP4P2, AURKAIP1, MDH1, PDE4DIP, XKR4, SSBP4, CAMK2B, FUCA1, GPR162, SYT2, SPOCK1, UROS, NTS, MYL6, YWHAQ, CFAP36, TAFA2, POLR3GL, NDUFAB1,
SETSIP, MAPRE3, FGFR1, GAP43, ADGRL1, NAA15, FSD1, SELENOT, TMTC1, MRPL34, PPP2R2B, PCDH11X, MBP, NNAT, ETV4, EFNB3, DCX, RBP1, TM7SF2, SCN3B, SNAP25, GNAI1, CLASP2, NSG1, VWA5A,
SUGT1, UTS2, FBXL15, RND2, SDC3, NDUFS5, CHD9, KHDRBS3, PLPPR2, BEX2, SAMD3, MAP1B, NDUFV3, ENO2, TMEM35A, CIAO2B, AMPH, BASP1, CES4A, SNCA, PTPRN, FABP3, PCDH17, KGD4, YPEL3,
SVIP, SFXN3, ATP5MJ, TMEM196, LRRN3, COA3, INIP, STMN2, COX6C, FAM13C, CCDC181, NFU1, AKAP6, FOS, FKBP8, IFRD1, GABRG2, SYT1, COX5A, MICOS13, KIF2A, GNG2, PCBD1, VSNL1, JUND,
ZNRF1, PKIG, ERC1, DLL3, MTSS1, POMP, DAAM1, KIFAP3, ARL16, MAP2K4, MRAS, AAK1, ELAVL2, VGF, NME3, RNF11, KIFC3, NDUFC2-KCTD14, ENHO, DYNLL1, CDK5R2, PARK7, SLC17A6, SERINC1, GRID2,
SHC4, HRAS, SHC3, PIN4, SYNE1, CLPP, FAM229B, MAP7D1, NUDT3, LUZP2, CAMK2N1, BAALC, CTBP2, SYT4, ACHE, KCNJ6, RAB9B, GNAQ, PEG10, MRFAP1L1, MORF4L2, CA11, ST3GAL5, H3-5, REEP5,
ARHGEF12, MT-CO1, PRKCB, MRFAP1, SAMD14, ARID4A, TMEM208, CHN2, ELMO1, ISCA1, FXYD6, SNRPN, SCG5, MAP4, CTH, PAK5, CCDC184, HPCAL4, CEP126, ATCAY, COPS5, MARK3, JUNB, SCAMP5, RPS6KA2,
CHD5, CMC2, LBH, G3BP2, UNC13C, NEFL, STMN4, MPP3, DPP6, PJA2, SH3GLB1, MEIS3P2, CSTB, STRAP, LY6E, HCFC1R1, CSTF3, SH3GL3, NRG1, ATOX1, ATP6V1G1, ARG2, COL6A1, ARF3, SEZ6L,
TNIK, SELENOW, DENND1B, PPP2R5E, MEIS3, PLPPR1, CBX6, PPP1R17, CCDC88A, PTPRA, COX20, FXYD6P3, CLVS1, FBXW11, RAB3B, EMX2, PNMA8A, KIF5C, FAM216A, SNURF, SNU13, CHGB, AP1S2, GET1, BTBD10,
R3HDM4, RIMS1, GABARAPL2, NOP10, GRIA4, TUT4, SBNO1, CNRIP1, ATP6V1D, CADPS, DIO3, OAZ2, ATAD1, DPYSL3, DTD1, TAGLN3, DCC, ARL6IP4, DPYSL2, MOAP1, SARAF, CXADR, ATP1A3, GNB1, MRPS6,
DICER1, GNAS, ARL6IP5, TCEAL5, MRPL32, PTGER3, UBE2E2, NDUFB9, WSB2, FABP5P3, SNCG, TAF9, MT-ND4, SLC22A17, SSU72, ALKBH7, FIS1, GDAP1L1, RAB11FIP2, PREPL, SLC25A33, CLU, NT5C3B, VDAC3, CDKN2D,
VAMP2, RIIAD1, RPS6KL1, PBX1, AGPAT1, DSEL, RAB3A, NEBL, JPT1, SCN2A, LRATD1, DNAJB6, DGUOK, ACAT2, TM2D3, EFR3B, PAFAH1B1, IPCEF1, KIF3C, NDUFB6, MZT2B, DPY30, BEX1, EMC7, GPC2,
YWHAZ, BLOC1S2, TBCB, PCSK2, KIF3B, VAT1L, PKIA, SENP6, ATP6V0D1, RABAC1, NDST4, CD47, FBXW7, HLA-DRB1, BTF3L4, DNM1L, TAOK3, CACNG8, OLFM1, ATP2B1, AKAP12, SMYD3, DYNLRB1, NDUFS8, KIF5A,
LY6H, ATP5MC3, CYCS, SCCPDH, SCN3A, KIF1A, ANAPC13, SCG3, TMEM59L, ONECUT1, SYN1, GCHFR, CASP3, ATP5F1E, B4GALNT1, SERP2, GABRB3, TCAF1, RIMS2, MRPL54, INPP5F, RERE, DSTN, NDUFA3, RAC3,
PRDX5, PLD3, SRPK2, PTPRE, MSRB2, DACH2, CEP170, GALR1, PGRMC1, EEA1, ARHGDIG, CACNB3, ANTKMT, MZT2A, EIF1B, STMN1, APOO, UQCR10, GNAO1, RABGAP1L, VTI1B, CCDC28B, SLC4A3, INAFM1, FGF14,
PIN1, UBE2S, FAM171B, FRRS1L, ATP6V0A1, AMER2, APBB1, KIF1B, C1QTNF4, AP1S1, PARD6A, RABIF, CELF4, RAB33A, MAPT, PAM, CCDC136, CCSER2, UQCRFS1P1, SYP, NEGR1, CAMK1, PITHD1, LHX1, ARPC5,
MAZ, GALNTL6, TPTEP2-CSNK1E, NAP1L5, RAB1A, PPP1R1A, CHCHD6, KCNIP1, RETREG2, PRKAR1A, ANK3, SMIM10L1, ZBTB38, BIN1, COMMD9, CBX5, MAP6, OCIAD2, KLHL4, SLC50A1, ANAPC11, CD200, MT-ND1, TMX4, CORO1A,
NDUFB2, SOBP, CYB5D2, PTGFR, MTURN, UCHL1, CBFB, RNF115, DRAP1, SYT13, TTC9B, UBE2R2, PANK2, VPS29, NRIP3, HMGCR, RAB6D, DCK, ATL1, SNAPC5, CDH18, MT-ATP6, STMN3, SRRM3, MINDY2,
NBEA, LAMTOR4, OLFM2, CPE, TACC2, DKK3, FXYD7, REX1BD, CYLD, EFHC1, TENT5A, PFDN4, AKAP9, FABP5, SH3BP5, RUFY2, RNF7, PLPPR3, SCAPER, NDRG4, TUBA1A, NCAM1, TNRC6C, SRRM4, MEAF6,
RAB2A, EPC1, MYL12A, KIDINS220, SPOCK2, NACAD, PTPRS, UBE2V2, PPP2R5B, ATP8A2, MPHOSPH8, SHTN1, SLC8A1, ATG10, FAM241B, NFASC, WNK3, MT-CYB, ACOT7, SNX10, TMEM126A, DZIP3, PTPRO, LIN7A, TBCA,
TERF2IP, PKIB, DYNC1H1, GRP, NDUFB10, MMD, CITED1, COX6A1, CISD1, DUSP8, NSD3, ADCY2, GNB2, CADM2, ASGR1, IDS, SLC37A1, TUSC3, NDFIP1, ZNF608, PALM, POMGNT1, NDUFB4, PAK3, POP7,
PCSK1, SLC25A4, CMAS, SV2A, NDUFS7, SMIM29, SCG2, BBLN, RNF152, NDUFB7, ZNHIT1, TNKS, NRN1, PCSK1N, PSMD14, SYT5, GRB2, RTN4, PTBP2, PIGP, ORAI2, FIBP, FAM219A, TTC3, NRSN2,
P4HTM, DMTN, RALA, SMAP1, MT-ND2, RAB6A, LMO2, CELF5, PNPLA8, IGSF21, METTL5, PLEKHA1, ARPP21, SEC62, WASF1, FGF13, GNG3, PTS, NSG2, NECAP1, CENPV, GSE1, RALYL, SVBP, SH3KBP1,
BEX4, ATP5MC1, CFAP298, RAB11A, ARL3, NEFM, RFK, LRRTM4, RETREG1, TCEAL3, SHISAL2A, ANKS1B, POLB, LIN7B, APC2, CNTNAP2, RSBN1L, TSC22D3, RFTN1, PPDPF, TRH, MAP1A, NDUFB8, TMOD2, GRIA2,
SPCS1, GABBR1, KRAS, ATP5IF1, TP53BP1, MAPK8IP1, FOXP1, DYNLT1, ABLIM1, AK1, CALM2, CDS2, JPH4, EIF1, ISCU, RAB6C, FAIM2, TMEM14A, GUK1, KIF3A, HSP90AA1, RET, MED10, NRXN2, ZCCHC18,
SSBP3, EIF5AL1, PCDH11Y, YWHAH, CALM1, ZC2HC1A, ADCYAP1, RTN1, COX7B, AP2M1, CMIP, RCAN2, VAPA, ARPC2, NOVA1, RGS17, ASAH1, COA8, STC1, PRKAR2B, MKRN1, KLC2, ARL8A, MAP1LC3A, GPRASP2,
PPP1R11, SPTBN1, CLASP1, PARP6, YWHAG, BRINP1, ENOPH1, NAA10, ATP6V1B2, SORBS2, ZNF428, KLC1, LHFPL6, ANKRD13C, TSPAN2, UBL3, GPX4, ONECUT2, SMIM14, CD24, EXOG, STX3, CALM3, ANKRD12, GPM6A,
PPM1B, TRIM2, PFDN2, GABRA2, ATP1B1, AUTS2, TLE5, MAPRE2, MYO5A, BTBD8, DNM3, FAM219B, NALF1, SEC11C, REEP1, ARPC5L, ATP9A, CREB3, TMEM163, COX17, LAGE3, CIRBP, TENM1, CTNNBL1, ABI2,
PRAF2, ONECUT3, JAZF1, GFOD2, KCNC2, PPFIA2, DYNLT2B, NLRP1, PHACTR3, RELL2, PIGX, CYRIB, NAPB, MPC2, RABEP1, BRK1, RHBDD2, MORF4L1, CCDC85B, RGS2, H3-3A, NECAB1, CRABP1, NRP2, PRR7,
ATP5F1D, LCOR, SIPA1L2, UQCC6, EIF4E, MAGEH1, JUN, PRKAR2A, STX12, VPS28, MEIS3P1, AHI1, FKBP1C, ARMCX3, ARMCX5-GPRASP2, IFT57, NPDC1, NDUFA8, HAX1, EIF4G2, MRPS34, HLA-DRB4, ARFGEF3, PRKRA, TNFRSF21,
SUSD4, ZC3H15, MAP2, KLF3, TCEAL8, PRKACB, RAB7A, PGM2L1, PAFAH1B3, BDP1, TLCD3B, ASPHD1, SPATS2, CCSER1, TUBB2A, ATP5F1EP2, TOMM70, BLCAP, SKIL, CHN1, COX8A, TXN, ZFP90, NRP1, TMSB10,
DLG5, CFDP1, ADIPOR1, PGAP1, HOOK2, CISD2, SSTR2, ATP6V1A, DTNA, CXXC5, ETS2, DR1, TULP4, LDOC1, AP3S1, HSDL1, UBE2K, KLHL42, NAP1L3, POLR2K, SRSF8, LYST, PSMB5, HAGH, RELN,
SUB1, HINT3, XPR1, COX7A2, EVL, KIAA0930, USP11, AP2S1, TSG101, SERINC3, HSP90AA4P, HLA-DRB5, UBE2E3, SET, NDUFA12, SMS, CTXN1, NPTX2, COPS3, CDK5R1, GPBP1, COX5B, BMERB1, SMDT1, POLR2I,
RUNDC3A, GALNT11, GTF3A, WBP2, GNG4, ITGB1BP1, MAPK1IP1L, HLA-DRB3, EPB41L1, UNC5D, ZYG11B, TRAPPC1, NDUFC2, GDI1, HPCAL1, ATP5MK, CHST1, EIF5A, ASIC4, NDUFA5, ATP6V1F, MYL12B, TMEM160, KIAA1191, ATP13A2,
CHCHD10, LSM10, FKBP1A, UBE2B, DBNDD1, ELAVL4, SPINT2, BCL2L11, CCNI, PACRG, DUSP1, PLXNA4, FKBP1B, KIAA0232, DNAJC12, SCOC, AP3D1, ACYP1, ARL4C, FTH1, ZCCHC12, ATP6V1G2, CCDC112, SMIM18, MYCBP2

Gene list: PMC9537523-41467 2022 33364 MOESM7 ESM.xlsx-scores Wilcoxon 1 MONTH ORG-EN2 N EN2
Study: PMC9537523
